normal RNA level during cellular response to methyl methanesulfonate
Schizosaccharomyces pombe, PomBase single-locus phenotype annotations

A cell phenotype observed in the vegetative growth phase of the life cycle in which the amount of RNA measured in a cell during a cellular response to methyl methanesulfonate is normal (i.e. indistinguishable from wild type). Total RNA or a specific RNA may be affected.

Identifier: FYPO:0002984
Synonyms: normal RNA level during cellular response to methyl methanesulfonate during vegetative growth; normal RNA level during cellular response to methyl methanesulphonate; normal RNA level during cellular response to MMS; normal transcript level during cellular response to methyl methanesulfonate
Parent terms: is a normal RNA level during vegetative growth

Genes whose perturbation gives this phenotype (2):
- cdc10 (DNA-binding transcription factor, MBF transcription factor complex subunit Cdc10): cdc10-S720A,S732A (amino_acid_mutation, Not assayed or wild type, transcript expression level) PMID:24006488
- rad17 (RFC-like checkpoint protein Rad17): rad17-K118E (amino_acid_mutation, Not assayed or wild type, transcript expression level) PMID:12514100
